Organism: Homo sapiens
Source: Gene Ontology annotations
Aspect: molecular function
Evidence codes: EXP inferred from experiment; IEA electronic annotation; IMP mutant phenotype; ISS sequence or structural similarity

Genes annotated directly (2):
- ZDHHC20 (zDHHC palmitoyltransferase 20): enables, EXP PMID:29326245; IEA
- ZDHHC6 (zDHHC palmitoyltransferase 6): enables, IMP (has input TFRC; part of positive regulation of mitochondrial fusion) PMID:26214738; IEA

Genes annotated directly: enables, ISS; IEA (5):
- ZDHHC2 (zDHHC palmitoyltransferase 2)
- ZDHHC7 (zDHHC palmitoyltransferase 7)
- ZDHHC17 (zDHHC palmitoyltransferase 17)
- ZDHHC3 (zDHHC palmitoyltransferase 3)
- ZDHHC15 (zDHHC palmitoyltransferase 15)

GO term: protein-cysteine S-stearoyltransferase activity
Catalysis of the transfer of a stearoyl (systematic name, octadecanoyl) group to a sulfur atom on the cysteine of a protein molecule, in the reaction: octadecanoyl-CoA + L-cysteinyl-[protein] = CoA + S-octadecanoyl-L-cysteinyl-[protein].
Identifier: GO:0140439
Parent terms: is a protein-cysteine S-acyltransferase activity
